Organism: Mus musculus
Source: miEAA, GO Annotations indirect mature

microRNAs (7):
- mmu-miR-155-5p
- mmu-miR-1971
- mmu-miR-1981-5p
- mmu-miR-223-3p
- mmu-miR-340-5p
- mmu-miR-5101
- mmu-miR-590-3p

microRNA set: inorganic diphosphate transport (GO:0030505)
